KCNAB1 (Homo sapiens): relations recorded in MSigDB transcription factor motif sets

KCNAB1 has its expression controlled by ELF1; HMGA1; ITGAL; MAFG; MAZ; MSX1; MYC; NFE2L1; ONECUT1; SPI1; SREBF1; ZEB1.